Organism: Homo sapiens
Source: ChEA3 tissue library, prostate
Content: genes co-expressed with the factor in samples of this tissue

Co-expressed genes (300):
LTO1, ZNF8, EP400P1, ZNF333, HINFP, LRCH3, L3MBTL1, ORAI2, C2CD3, MRNIP, DENND2A, FAM227A, SCAND2P, ZNF445, SFSWAP, RILPL1, HEMK1, CHST12, ZFYVE26, GTF2IRD2, BCAS3, PIGL, TAF8, PLEKHM1P1, CACNA1A,
RPS6KA5, ZNF554, DENND3, ZBTB25, TCAF2, OPA3, FAM221A, CRYBB2P1, C15orf40, POLR2J3, TTC7B, SLC35E3, STAG3L5P, TIPE1, PLA2G4C, ZNF814, ZNF506, TMEM67, CA5A, PHYKPL, KIR3DX1, METTL21A, MTRFR, AP4S1, LRMDA,
P2RX4, GSDMB, EFHC1, USP49, CCDC40, FCAR, NIBAN3, TPCN2, ZNF785, SAG, DNHD1, HERC2P9, TRIM56, SLC4A8, ZNF549, MYO1F, ZNF665, WTIP, SLC27A5, HCAR1, CATSPER2, PEAK1, ANKS3, ZNF26, RILPL2,
LAIR1, RP11-10O17.1, BCAS4, LY6G5B, CACNG8, TRAPPC12, ZNF169, C5AR2, FAM241A, HELB, NRDE2, TSLIG3C, C12orf76, CFLAR, STAG3L3, NBPF9, SHANK2, ACSF3, VPS53, TRIM38, MTO1, SCART1, CDKL5, CERS5, ZNF557,
MSH5, ATXN3, LA16C-431H6.6, RP11-307A17.2, ZNF382, BAZ2B, HYPK, CNKSR3, GABPB2, CATSPERG, ENOSF1, ZNF383, ZNF793, TTLL3, PDZD7, OPHN1, MRPS5, SLC27A1, ACOT11, NSUN5P1, RPL32P3, TMEM120B, SLC22A20P, TSPAN10, CEP112,
DPY19L2P2, MAPKAPK5, FAM228B, RP11-286N22.8, MDM4, CCDC125, NPIPB4, PEX26, SFI1, RP11-551L14.4, DNMT3A, LINC02210, RBM28, ZNF713, KLRD1, ZNF611, ZNF329, GOLGA8R, SLC7A14, HIF3A, KIAA1328, SLFN12L, ZNF37BP, ABCC9, KYNU,
TRIM72, ZNF83, CCDC122, OLA1P3, WHAMMP3, ZNF587, C2orf81, NPHP3, PCNX2, GATD1, SZT2, NOPCHAP1, ALG11, RPAP2, LENG8, PCDHA4, USP36, MBD5, RP11-124L9.2, TRMT9B, FRMD4A, ARMC9, ZSCAN5A, RP11-188C12.2, ZNF548,
TBCK, TYW5, UBAP1L, ZNF70, AL023806.1, ITK, C5AR1, LUC7L, RP11-308D16.2, ZNF667, NPIPB5, CYB5R5, RBM6, LRRC57, TRIM73, ZFP14, DAPK2, AP1M1, HLA-DQA1, ELMO1, KLHL6, RSKR, OGG1, SH2D3A, TCF23,
MAP3K12, ZNF101, C4orf36, CCDC30, ZNF471, ANKLE1, WDR27, ANKS4B, RAD51D, MYO15A, NADSYN1, TMEM45A, ELMOD3, MIPOL1, RABL2B, BPTF, EGFL8, HHLA1, TRIM52, ZNF496, PMM2, P2RX5-TAX1BP3, METTL22, ADGRE2, ADAMTSL3,
DRC8, ZBTB8B, ZC3H11D, SUGP2, SMAD2, ZNF483, MCF2L2, KCNK6, TSSC2, ZNF875, ZNF519, SLC14A2, PGM5P2, CDH8, WDR59, CEP43, RBM33, SPIRE2, PTGES3L, STAG3L2, STARD9, CYP3A5, GPATCH8, SPDYE16, LRRK1,
PILRB, FGF13, UNC80, ZNF439, SLC37A2, GADL1, PLEKHA5, ABCA9, ANKRD36B, TEX9, IKZF3, PCSK7, CSPG4P12, CCDC66, REL, C4BPB, ZNF431, ABRAXAS1, TOGARAM2, KATNAL2, SLC60A2, NPIPA1, KIF6, SETD4, INTU,
CCDC57, ERVW-1, ZNF788P, RP5-1000K24.2, TBC1D8, ANKMY1, CLEC16A, ATG14, ANKRD36, DOCK4, CLN3, HOOK3, COL28A1, MYH7B, RASEF, ATP9B, ORC4, ZNF562, KIAA2012, IRGQ, ASTN2, AKNA, CTCFL, ZNF556, FBXL20

Transcription factor: ZNF7 (zinc finger protein 7)
